vulva cancer
Mus musculus, Alliance of Genome Resources disease annotations

A female reproductive organ cancer that is located in the vulva.

Identifier: DOID:1245
Synonyms: cancer of the vulva; cancer of vulva; Ca vulva; malignant neoplasm of vulva; malignant tumor of vulva; malignant vulvar tumor
Parent terms: is a female reproductive organ cancer; is a Vulvar Neoplasms
Child terms with annotated genes: vulva carcinoma (4)
Evidence codes: IEA electronic annotation

Associated genes (17):
- Nos3 (nitric oxide synthase 3, endothelial cell): implicated via orthology, IEA based on NOS3 (Hsa)
- H2-D1 (histocompatibility 2, D region locus 1): implicated via orthology, IEA based on HLA-A (Hsa)
- H2-Q7 (histocompatibility 2, Q region locus 7): implicated via orthology, IEA based on HLA-A (Hsa)
- H2-Eb2 (histocompatibility 2, class II antigen E beta2): implicated via orthology, IEA based on HLA-DRB1 (Hsa)
- H2-Q8 (histocompatibility 2, Q region locus 8): implicated via orthology, IEA based on HLA-A (Hsa)
- Mmp13 (matrix metallopeptidase 13): marker via orthology, IEA based on MMP13 (Hsa)
- H2-Q2 (histocompatibility 2, Q region locus 2): implicated via orthology, IEA based on HLA-A (Hsa)
- H2-T23 (histocompatibility 2, T region locus 23): implicated via orthology, IEA based on HLA-A (Hsa)
- Akt1 (Akt serine/threonine kinase 1): marker via orthology, IEA based on AKT1 (Hsa)
- H2-Q10 (histocompatibility 2, Q region locus 10): implicated via orthology, IEA based on HLA-A (Hsa)
- H2-Ab1 (histocompatibility 2, class II antigen A, beta 1): implicated via orthology, IEA based on HLA-DQB1 (Hsa)
- H2-Q6 (histocompatibility 2, Q region locus 6): implicated via orthology, IEA based on HLA-A (Hsa)
- H2-Eb1 (histocompatibility 2, class II antigen E beta): implicated via orthology, IEA based on HLA-DRB1 (Hsa)
- H2-L (histocompatibility 2, D region locus L): implicated via orthology, IEA based on HLA-A (Hsa)
- H2-Q1 (histocompatibility 2, Q region locus 1): implicated via orthology, IEA based on HLA-A (Hsa)
- H2-K1 (histocompatibility 2, K1, K region): implicated via orthology, IEA based on HLA-A (Hsa)
- H2-Q4 (histocompatibility 2, Q region locus 4): implicated via orthology, IEA based on HLA-A (Hsa)

Further genes annotated to more specific terms (4):
Cdc25b, Sfn, Cdc25c, Cdc25a
